microRNA set: tRNA-splicing ligase complex (GO:0072669)
Species: Mus musculus
Database: miEAA, GO Annotations indirect mature

microRNAs (3):
mmu-miR-425-5p, mmu-miR-34b-5p, mmu-miR-181a-5p
